NONHSAG012303
Homo sapiens, miEAA, NPInter precursor

microRNAs (4):
hsa-mir-122 hsa-mir-24-1 hsa-mir-148a hsa-mir-148b
